OXR1 (Homo sapiens): relations recorded in MSigDB transcription factor motif sets

OXR1 has its expression controlled by LMO2; MYOD1; SP1; TCF3; ZEB1.